Compound: CTEP
Species: Homo sapiens
Database: Probes & Drugs

Targets (7):
- GPR35 (G protein-coupled receptor 35): cellular pActivity 5.1
- TMEM97 (transmembrane protein 97): biochemical pActivity 5.77
- GRM5 (glutamate metabotropic receptor 5): allosteric modulator; biochemical pActivity 7.79; cellular pActivity 7.85
- SIGMAR1 (sigma receptor chaperone 1): biochemical pActivity 5.57
- TSPO (translocator protein): biochemical pActivity 5.71
- KCNH2 (potassium voltage-gated channel subfamily H member 2): biochemical pActivity 6.0
- ADRB3 (adrenoceptor beta 3): biochemical pActivity 5.16
